decreased chromatin silencing at heterochromatin island
Schizosaccharomyces pombe, PomBase single-locus phenotype annotations

A cellular process phenotype observed in the vegetative growth phase of the life cycle in which chromatin silencing at heterochromatin islands is decreased.

Identifier: FYPO:0007212
Synonyms: decreased chromatin silencing at heterochromatin island during vegetative growth; reduced chromatin silencing at heterochromatin island
Parent terms: is a decreased chromatin silencing

Genes whose perturbation gives this phenotype (5):
- ssu72 (RNA polymerase II CTD phosphatase Ssu72): ssu72delta (deletion, reporter gene assay) PMID:31269446; ssu72-1-86 (partial_amino_acid_deletion, Not assayed or wild type, reporter gene assay) PMID:31269446
- rif1 (telomere length regulator Rif1): rif1-S44N,1-398 (amino_acid_deletion_and_mutation, Not assayed or wild type, reporter gene assay) PMID:31269446
- swd22 (Set1C-histone-H3K4 methyltransferase complex subunit Swd2): swd22delta (deletion, reporter gene assay) PMID:31269446; swd22-1-209 (partial_amino_acid_deletion, Not assayed or wild type, reporter gene assay) PMID:31269446
- taz1 (telomere length regulator): taz1-C215G (amino_acid_mutation, Not assayed or wild type, reporter gene assay) PMID:31269446; taz1delta (deletion, reporter gene assay) PMID:31269446
- ccq1 (shelterin complex HEAT repeat subunit Ccq1): ccq1-1-31 (partial_amino_acid_deletion, Not assayed or wild type, reporter gene assay) PMID:31269446
